Organism: Mus musculus
Source: Gene Ontology annotations
Aspect: molecular function
Evidence codes: IBA biological aspect of ancestor; IDA direct assay; IEA electronic annotation; ISO sequence orthology; ISS sequence or structural similarity

Genes annotated directly (1):
- Bbox1: enables, IDA PMID:22999781; IEA; ISS; IBA; 1 more

GO term: gamma-butyrobetaine dioxygenase activity
Catalysis of the reaction: 2-oxoglutarate + 4-(trimethylammonio)butanoate + O2 = carnitine + CO2 + succinate.
Identifier: GO:0008336
Synonyms: g-butyrobetaine dioxygenase activity; gamma-butyrobetaine,2-oxoglutarate dioxygenase activity
Parent terms: is a 2-oxoglutarate-dependent dioxygenase activity
